lupus
Homo sapiens, Harmonizome dataset GeneRIF Biological Term Annotations

A chronic, relapsing, inflammatory, and often febrile multisystemic disorder of connective tissue, characterized principally by involvement of the skin, joints, kidneys, and serosal membranes. It is of unknown etiology, but is thought to represent a failure of the regulatory mechanisms of the autoimmune system. The disease is marked by a wide range of system dysfunctions, an elevated erythrocyte sedimentation rate, and the formation of LE cells in the blood or bone marrow. (Experimental Factor Ontology, EFO_0002690)

Set type: biological term
Association: gene-biological term associations from literature-supported statements describing functions of genes
Measurement: association by literature curation

Genes (580):
ABCC1, ABCC2, ABCC3, ACE, ACKR3, ACP1, ACSL5, ADA, ADAMTS13, ADAR, ADIPOQ, ADIPQTL4, AFF1, AFF3, AGER, AGT, AGTR1, AKT1, ALB, AMH, ANGPT2, ANKRD1, ANXA1, ANXA2, ANXA5,
APOC3, APOE, APOH, APOL1, AR, ARID3A, ATG5, AXL, B2M, BAK1, BANK1, BAX, BCHE, BCL2, BCL2L1, BCL2L14, BDNF, BLK, BLTP3A, BSG, BTLA, BTNL2, C1QA, C1QB, C1QC,
C2, C3, C3AR1, C4A, C4B, C5, C7, CALCA, CALR, CAMK4, CAMP, CASP3, CAT, CBL, CBLB, CCL14, CCL17, CCL2, CCL5, CCR2, CCR4, CCR5, CCR6, CCR7, CD177,
CD19, CD200, CD200R1, CD226, CD24, CD244, CD247, CD27, CD274, CD28, CD36, CD38, CD4, CD40, CD40LG, CD44, CD46, CD55, CD59, CD70, CD72, CD80, CD83, CD86, CD8A,
CD8B, CDA, CDH1, CDH5, CDKN1A, CDR1, CEBPB, CFH, CFHR1, CFHR3, CFHR4, CGB3, CHGA, CHRM3, CIITA, CLEC4C, CLEC4E, CLEC7A, CLU, CMKLR1, CPD, CR1, CR2, CREM, CRP,
CSF1, CSK, CST3, CTLA4, CXCL10, CXCL12, CXCL13, CXCL8, CXCR2, CXCR3, CXCR4, CXCR5, CYBA, CYP19A1, CYP1A1, CYP21A1P, CYP21A2, CYP2E1, DDX6, DEFA1A3, DEFB1, DEFB4A, DKK1, DNASE1, DNASE1L3,
DNMT1, DOCK8, DPP4, DRD2, DRD4, DUSP1, E2F1, EDN1, EFNA2, EGFR, EGR2, ELANE, ELAVL1, ELF1, ENG, ENO1, ENTPD1, ERCC2, ESR1, ESR2, ETS1, ETS2, F2, F5, FABP4,
FAS, FASLG, FCER1A, FCGR1A, FCGR2A, FCGR2B, FCGR3A, FCGR3B, FCN1, FCN2, FCN3, FCRL3, FGB, FLT1, FOXO1, FOXP3, GABRA1, GADD45A, GAS6, GATA3, GHRL, GIMAP5, GSN, GSR, GSTM1,
GZMB, HAMP, HAVCR1, HAVCR2, HGF, HIF1A, HIVEP3, HLA-A, HLA-B, HLA-DMA, HLA-DPB1, HLA-DQA1, HLA-DQA2, HLA-DQB1, HLA-DRB1, HLA-DRB5, HLA-G, HMGB1, HMOX1, HNRNPA2B1, HRES1, HRH4, HSP90AA1, HSP90B1, HSPA4,
HTR1A, ICAM1, ICOS, ICOSLG, IFI16, IFIH1, IFIT3, IFN1@, IFNA1, IFNA2, IFNAR1, IFNB1, IFNG, IFNGR1, IFNGR2, IFNK, IFNL1, IGF1, IGF1R, IGFBP3, IGH, IGHG1, IGHG2, IKBKE, IKZF1,
IKZF2, IKZF3, IL10, IL10RA, IL10RB, IL12B, IL16, IL17A, IL17B, IL17F, IL18, IL18BP, IL1A, IL1B, IL1R1, IL1RN, IL2, IL20, IL21, IL21R, IL22, IL23A, IL23R, IL27, IL2RA,
IL33, IL37, IL3RA, IL4, IL4R, IL6, IL6R, IL6ST, IL7R, INHA, INHBA, IRAK1, IRAK3, IRF3, IRF5, IRF7, IRF8, ITGAL, ITGAM, ITGB1, ITGB3, ITPR3, JAK1, JAZF1, JUN,
KCNA3, KDR, KIAA0319L, KIR2DL2, KIR2DL4, KIR2DS1, KIR2DS2, KIR2DS5, KIR3DL1, KIR3DS1, KLK1, KLRC1, KLRK1, KRAS, KRT15, LAIR1, LAMC1, LAT, LCN2, LEP, LEPQTL1, LILRA2, LILRB1, LPA, LTA,
LTK, LUM, LY6E, LY9, LYN, MAN2A1, MAP4K3, MAPK1, MAVS, MBD2, MBL2, MBP, MDGA2, MDM2, MECP2, MEFV, MERTK, MFGE8, MICA, MICB, MIF, MIR101-1, MIR125B1, MIR125B2, MIR142,
MIR145, MIR146A, MIR155, MIR17, MIR181A2, MIR188, MIR192, MIR198, MIR205, MIR21, MIR221, MIR222, MIR224, MIR29B1, MIR29B2, MIR30A, MIR31, MIR3148, MIR638, MIR98, MMP1, MMP2, MMP3, MMP9, MPO,
MS4A1, MT1A, MT2A, MTHFR, MTMR3, MTOR, MTR, MUC16, MX1, MYH9, MYO9B, NAA25, NAMPT, NAT1, NAT2, NBN, NCF2, NCR2, NEWENTRY, NFE2L2, NFKB1, NFKBIA, NFKBIL1, NGF, NIN,
NLRP1, NLRP3, NOS1, NOS2, NOS3, NOTCH1, NPHS1, NPHS2, NR1H4, NR3C1, NRP1, NT5E, OAS1, OAZ1, OGG1, ORM1, OSMR, P2RX7, P2RY12, PAPPA, PARP1, PBX1, PCNA, PDCD1, PDCD1LG2,
PDCD5, PDGFD, PDGFRB, PDHX, PEPD, PGM1, PHLDB1, PHRF1, PIGF, PIK3C3, PIK3CD, PLAUR, PLSCR1, PON1, PPARG, PPP2CA, PRDM1, PRF1, PRKAR2B, PRKCB, PRKCD, PRL, PROCR, PROS1, PTEN,
PTGS1, PTGS2, PTK2, PTK2B, PTPN22, PTX3, PXK, RAB4A, RARRES2, RASGRP1, RASGRP3, RECK, RETN, RFC1, RFX1, RIGI, RIPK1, RIPK2, RO60, RPLP0, RPLP1, RPLP2, RXRA, S100A12, S100A8,
S100A9, S100B, SAMHD1, SDC1, SELE, SELL, SELP, SEMA3A, SEPTIN2, SERPINB2, SERPINE1, SFTPD, SH2D1A, SHBG, SIGIRR, SIGLEC1, SIRPG, SIRT1, SLAMF1, SLAMF6, SLAMF7, SLC11A1, SLC15A4, SLC6A4, SLEB3,
SLEH1, SNRNP70, SOCS1, SOD1, SOD2, SP1, SPI1, SPP1, SRSF1, SSB, STAT1, STAT2, STAT3, STAT4, STAT6, SYK, TBX21, TGFB1, THBD, TIMD4, TIMP1, TIRAP, TLR2, TLR3, TLR4,
TLR5, TLR7, TLR8, TLR9, TMEM39A, TNF, TNFAIP3, TNFRSF10A, TNFRSF11B, TNFRSF12A, TNFRSF13B, TNFRSF13C, TNFRSF14, TNFRSF18, TNFRSF1A, TNFRSF1B, TNFRSF4, TNFRSF6B, TNFRSF8, TNFSF10, TNFSF11, TNFSF12, TNFSF13, TNFSF13B, TNFSF4,
TNIP1, TNXB, TP53, TPI1, TRADD, TRAF1, TRAF2, TRAF3IP2, TRAF6, TREM1, TREX1, TRIM21, TSGA10, TYK2, TYRO3, UBASH3A, UBE2L3, VCAM1, VDR, VEGFA, VIM, VKORC1, WDFY4, XRCC1, XRCC5,
YWHAB, ZAP70, ZBP1, ZNF423, ZPBP2
